Organism: Gallus gallus
Source: Gene Ontology annotations
Aspect: cellular component
Evidence codes: IBA biological aspect of ancestor; IEA electronic annotation

Genes annotated directly (1):
- ELOB (elongin B): part of, IEA; IBA

GO term: VCB complex
A protein complex that possesses ubiquitin ligase activity; the complex is usually pentameric; for example, in mammals the subunits are pVHL, elongin B, elongin C, cullin-2 (Cul2), and Rbx1.
Identifier: GO:0030891
Synonyms: pVHL-elongin C-elongin B complex; VHL complex; von Hippel-Lindau tumor suppressor complex
Parent terms: is a cytoplasmic ubiquitin ligase complex
